Organism: Danio rerio
Source: Alliance of Genome Resources curated wild-type expression (part 3 of 3)
Aspect: zebrafish anatomy
Further genes annotated only to more specific terms: 1360

Genes expressed here, continued:
- oxt: (Adult, RT-PCR) PMID:35853004
- pa2g4a: (Pharyngula:High-pec, RNA in situ); (Hatching:Long-pec, RNA in situ)
- pabpc1a: (Hatching:Long-pec, RNA in situ); (Larval:Protruding-mouth, RNA in situ); 1 more
- pam: (Larval:Day 4, RNA in situ) PMID:29540787
- pappa2: (Adult, RT-PCR) PMID:25236600
- pappab: (Adult, RT-PCR) PMID:23430244
- papss2b (3'-phosphoadenosine 5'-phosphosulfate synthase 2b): (Larval:Day 5, RNA in situ); (Larval:Protruding-mouth, RNA in situ)
- parapinopsina: (Adult, expression assay) PMID:26450929
- park7: (Larval:Day 4, RNA in situ) PMID:16942755; (Adult, northern) PMID:16942755
- pcna: (Larval:Day 5, immunohistochemistry) PMID:15689380; (Larval:Protruding-mouth, immunohistochemistry) PMID:15689380; 3 more
- pcnt: (Hatching:Long-pec, RNA in situ); (Pharyngula:High-pec, RNA in situ)
- pcsk1: (Adult, RT-PCR) PMID:19332069
- pcsk2: (Adult, RT-PCR) PMID:19332069
- pcsk5b: (Larval:Protruding-mouth, RNA in situ) PMID:20882679; (Larval:Day 4, RNA in situ) PMID:20882679
- pdlim1: (Hatching:Long-pec, RNA in situ) PMID:17045553
- pdlim2: (Pharyngula:Prim-5, RNA in situ) PMID:17045553; (Pharyngula:Prim-15, RNA in situ) PMID:17045553
- pdlim3a: (Hatching:Long-pec, RNA in situ) PMID:17045553; (Larval:Day 4, RNA in situ) PMID:17045553
- pdlim3b: (Hatching:Long-pec, RNA in situ) PMID:17045553; (Pharyngula:Prim-5, RNA in situ) PMID:17045553; 2 more
- pdlim4: (Hatching:Long-pec, RNA in situ) PMID:17045553; (Pharyngula:Prim-5, RNA in situ) PMID:17045553
- pdlim5a: (Hatching:Long-pec, RNA in situ) PMID:17937393
- pdlim5b: (Pharyngula:Prim-25, RNA in situ); (Pharyngula:Prim-15, RNA in situ); 5 more
- pdlim7: (Pharyngula:Prim-5, RNA in situ) PMID:17937393; (Hatching:Long-pec, RNA in situ) PMID:17937393; 1 more
- pds5b: (Hatching:Pec-fin, RNA in situ) PMID:19723591; (Hatching:Long-pec, RNA in situ) PMID:19723591
- pdx1: (Larval:Day 5, RNA in situ) PMID:21330472; (Larval:Protruding-mouth, RNA in situ) PMID:15963491; 11 more
- pdzk1: (Hatching:Long-pec, RNA in situ); (Pharyngula:High-pec, RNA in situ)
- perp: (Pharyngula:Prim-25, RNA in situ) PMID:15529176; (Hatching:Long-pec, RNA in situ) PMID:15529176
- pes1: (Larval:Protruding-mouth, RNA in situ) PMID:8985183
- pgd: (Larval:Day 5, RNA in situ)
- pgm5: (Pharyngula:Prim-5, RNA in situ) PMID:24963132
- pgrmc1: (Larval:Day 5, RNA in situ); (Pharyngula:Prim-25, RNA in situ); 4 more
- phb1: (Hatching:Long-pec, RNA in situ); (Pharyngula:High-pec, RNA in situ)
- phb2b: (Pharyngula:Prim-25, RNA in situ); (Pharyngula:Prim-15, RNA in situ)
- phox2bb: (Hatching:Long-pec, RNA in situ) PMID:36117635; (Hatching:Long-pec, immunohistochemistry) PMID:16396911; 1 more
- pikfyve: (Adult, RT-PCR) PMID:18558518
- pinx1: (Pharyngula:High-pec, RNA in situ); (Pharyngula:Prim-15, RNA in situ); 2 more
- pip4k2ca: (Pharyngula:High-pec, RNA in situ); (Hatching:Long-pec, RNA in situ)
- pitpnaa: (Larval:Day 5, RNA in situ)
- pitx2: (Segmentation:20-25 somites, RNA in situ) PMID:10662647; (Segmentation:20-25 somites, RNA in situ) PMID:33197427; 2 more
- pkd2: (Adult, RNA in situ) PMID:16943304
- pla2g6: (Pharyngula:Prim-5, RNA in situ) PMID:42196263
- plac8.1: (Larval:Day 4, RNA in situ) PMID:24691442
- plagx: (Hatching:Long-pec, RNA in situ) PMID:16378757
- plod3: (Hatching:Long-pec, RNA in situ); (Pharyngula:High-pec, RNA in situ)
- pmaip1: (Adult, RT-PCR) PMID:16888646
- pmpca: (Hatching:Long-pec, RNA in situ); (Pharyngula:High-pec, RNA in situ)
- polg: (Adult, RT-PCR) PMID:33469036
- polr1a: (Pharyngula:Prim-25, RNA in situ); (Pharyngula:Prim-15, RNA in situ)
- polrmt: (Larval:Day 5, RNA in situ) PMID:22465854
- pomca: (Adult, RT-PCR) PMID:35853004
- postna: (Pharyngula:Prim-15, RNA in situ); (Pharyngula:Prim-25, RNA in situ); 2 more
- pparaa: (Adult, RT-PCR) PMID:32710562
- pparg: (Larval:Day 5, RNA in situ)
- ppl: (Larval:Day 5, RNA in situ)
- ppp1caa: (Pharyngula:Prim-25, RNA in situ); (Larval:Protruding-mouth, RNA in situ); 1 more
- ppp1r12a: (Pharyngula:Prim-15, RNA in situ) PMID:18776143
- ppp1r14aa: (Larval:Protruding-mouth, RNA in situ) PMID:17474123
- ppp1r7: (Larval:Protruding-mouth, RNA in situ); (Larval:Day 5, RNA in situ)
- prdx2: (Larval:Day 5, RNA in situ); (Larval:Protruding-mouth, RNA in situ); 3 more
- prdx3: (Pharyngula:Prim-25, RNA in situ); (Pharyngula:Prim-15, RNA in situ)
- prdx4: (Hatching:Long-pec, RNA in situ); (Pharyngula:High-pec, RNA in situ)
- prdx6: (Larval:Day 5, RNA in situ)
- prkd2: (Hatching:Long-pec, RNA in situ) PMID:21730303
- prkn (parkin RBR E3 ubiquitin protein ligase): (Adult, RT-PCR) PMID:19439422
- prnprs3: (Larval:Days 7-13, RNA in situ) PMID:15654888; (Larval:Days 14-20, RNA in situ) PMID:15654888
- prox1a: (Hatching:Long-pec, RNA in situ) PMID:14517294; (Adult, RT-PCR) PMID:18331627
- prps1a: (Pharyngula:Prim-5, RNA in situ) PMID:30874365
- prss1: (Larval:Day 4, RNA in situ) PMID:16396911
- prxl2b: (Pharyngula:High-pec, RNA in situ); (Pharyngula:Prim-15, RNA in situ); 5 more
- ptch1: (Hatching:Pec-fin, RNA in situ) PMID:21925490; (Hatching:Long-pec, RNA in situ) PMID:19422819; 3 more
- ptch2: (Hatching:Long-pec, RNA in situ) PMID:19422819; (Hatching:Pec-fin, RNA in situ) PMID:21925490; 4 more
- ptges3a: (Larval:Day 4, RNA in situ) PMID:15576635
- ptgr1.1 (prostaglandin reductase 1, tandem duplicate 1): (Pharyngula:High-pec, RNA in situ); (Hatching:Long-pec, RNA in situ)
- ptgs1: (Larval:Day 4, RNA in situ) PMID:15576635; (Adult, RT-PCR) PMID:12011329; 1 more
- ptgs2a: (Adult, RT-PCR) PMID:12011329; (Adult, RT-PCR) PMID:17112475
- ptgs2b: (Adult, RT-PCR) PMID:17112475
- pth2: (Larval:Protruding-mouth, RNA in situ)
- ptp4a1: (Larval:Protruding-mouth, RNA in situ) PMID:23641863
- ptp4a2b (protein tyrosine phosphatase 4A2b): (Larval:Protruding-mouth, RNA in situ) PMID:23641863
- ptprk: (Pharyngula:Prim-25, RNA in situ); (Pharyngula:High-pec, RNA in situ); 2 more
- pwp2h: (Pharyngula:Prim-15, RNA in situ); (Pharyngula:Prim-25, RNA in situ); 2 more
- pycard: (Adult, RT-PCR) PMID:39916610
- pyya: (Adult, RT-PCR) PMID:35853004; (Adult, RT-PCR) PMID:23508731
- pyyb: (Adult, RT-PCR) PMID:23508731
- rad21a: (Hatching:Long-pec, RNA in situ) PMID:19723591; (Hatching:Pec-fin, RNA in situ) PMID:19723591
- ran: (Larval:Protruding-mouth, RNA in situ); (Pharyngula:Prim-25, RNA in situ); 1 more
- raph1b: (Pharyngula:High-pec, RNA in situ); (Hatching:Long-pec, RNA in situ)
- raptor: (Larval:Day 4, RNA in situ) PMID:29246861
- rbm19: (Larval:Protruding-mouth, RNA in situ) PMID:12874115
- rbmx: (Hatching:Long-pec, RNA in situ) PMID:15895365; (Larval:Days 7-13, RNA in situ) PMID:15895365; 1 more
- rbp2a: (Adult, RT-PCR) PMID:15509725
- rbp2b: (Adult, RT-PCR) PMID:15509725
- rbp5: (Adult, RT-PCR) PMID:15509725
- rbpms2a: (Pharyngula:Prim-15, RNA in situ); (Pharyngula:Prim-25, RNA in situ); 2 more
- rdh12: (Adult, RT-PCR) PMID:16938888
- rdh5: (Adult, RT-PCR) PMID:16938888
- rdh8a: (Adult, RT-PCR) PMID:16938888
- rerea (arginine-glutamic acid dipeptide (RE) repeats a): (Pharyngula:Prim-5, RNA in situ) PMID:17576618; (Hatching:Long-pec, RNA in situ) PMID:17576618; 1 more
- ret: (Hatching:Long-pec, RNA in situ) PMID:36117635
- retsat.2: (Larval:Day 4, RNA in situ) PMID:17253779; (Larval:Protruding-mouth, RNA in situ) PMID:17253779
- retsatl: (Larval:Protruding-mouth, RNA in situ) PMID:17253779
- rfc2: (Pharyngula:High-pec, RNA in situ); (Hatching:Long-pec, RNA in situ)
- rgra: (Adult, expression assay) PMID:26450929
- rgrb: (Larval:Day 5, RNA in situ); (Adult, expression assay) PMID:26450929
- rgs2: (Larval:Protruding-mouth, RNA in situ) PMID:27979767; (Larval:Day 5, RNA in situ) PMID:27979767; 2 more
- rgs4: (Pharyngula:Prim-5, RNA in situ) PMID:21911471
- rho: (Adult, expression assay) PMID:26450929
- ripk4: (Pharyngula:Prim-5, RNA in situ); (Segmentation:26+ somites, RNA in situ); 1 more
- rln3b: (Adult, RT-PCR) PMID:20015397
- rnasel2: (Adult, RT-PCR) PMID:17347156
- rnasel3: (Adult, RT-PCR) PMID:17347156
- rnaset2: (Adult, RT-PCR) PMID:19619322
- rnaset2l: (Adult, RT-PCR) PMID:19619322
- rnf17: (Pharyngula:Prim-15, RNA in situ); (Pharyngula:Prim-25, RNA in situ); 6 more
- rnf2: (Larval:Day 4, RNA in situ) PMID:36117635; (Larval:Protruding-mouth, RNA in situ) PMID:36117635
- rorca: (Hatching:Pec-fin, RNA in situ) PMID:17374568; (Hatching:Long-pec, RNA in situ) PMID:17374568; 3 more
- rp2: (Larval:Day 5, RNA in situ); (Adult, RT-PCR) PMID:19852809; 1 more
- rpf2: (Pharyngula:High-pec, RNA in situ); (Hatching:Long-pec, RNA in situ); 2 more
- rps17: (Hatching:Long-pec, RNA in situ); (Pharyngula:High-pec, RNA in situ)
- rrh: (Adult, expression assay) PMID:26450929
- rtn1a: (Larval:Day 5, RNA in situ)
- rundc3b: (Pharyngula:Prim-25, RNA in situ); (Pharyngula:Prim-15, RNA in situ); 3 more
- rxrba: (Adult, RT-PCR) PMID:18158153
- s100a1: (Adult, RT-PCR) PMID:31546038
- s100a10a: (Adult, RT-PCR) PMID:31546038
- s100a10b: (Adult, RT-PCR) PMID:31546038
- s100b: (Adult, RT-PCR) PMID:31546038
- s100t: (Adult, RT-PCR) PMID:31546038
- s100u: (Adult, RT-PCR) PMID:31546038
- s100v1: (Adult, RT-PCR) PMID:31546038
- s100v2: (Adult, RT-PCR) PMID:31546038
- s100z: (Adult, RT-PCR) PMID:31546038
- sall1a: (Pharyngula:Prim-25, RNA in situ); (Pharyngula:Prim-15, RNA in situ)
- sar1b: (Larval:Protruding-mouth, RNA in situ) PMID:25559265; (Larval:Day 4, RNA in situ) PMID:25559265
- sat1a.1: (Adult, RT-PCR) PMID:23326562
- sat1a.2: (Adult, RT-PCR) PMID:23326562
- sat1b: (Adult, RT-PCR) PMID:23326562
- sb:cb166 (sb:cb166): (Segmentation:26+ somites, RNA in situ); (Hatching:Long-pec, RNA in situ); 5 more
- sb:cb226: (Pharyngula:Prim-5, RNA in situ); (Segmentation:20-25 somites, RNA in situ); 1 more
- sb:cb492: (Pharyngula:Prim-25, RNA in situ); (Pharyngula:Prim-15, RNA in situ)
- sb:cb533: (Hatching:Long-pec, RNA in situ); (Pharyngula:High-pec, RNA in situ)
- sbds: (Larval:Protruding-mouth, RNA in situ) PMID:18356737; (Hatching:Long-pec, RNA in situ) PMID:18356737; 1 more
- scg2a: (Adult, RT-PCR) PMID:35853004
- scpep1: (Larval:Day 5, RNA in situ)
- sec24c: (Larval:Protruding-mouth, RNA in situ) PMID:20442775; (Larval:Day 4, RNA in situ) PMID:20442775; 2 more
- sel1l: (Adult, RT-PCR) PMID:29215726
- selenbp1: (Pharyngula:High-pec, RNA in situ); (Hatching:Long-pec, RNA in situ); 1 more
- selenoh: (Pharyngula:High-pec, RNA in situ); (Hatching:Long-pec, RNA in situ)
- selenot1a (selenoprotein T, 1a): (Pharyngula:High-pec, RNA in situ); (Pharyngula:Prim-15, RNA in situ); 2 more
- sema3e: (Segmentation:26+ somites, RNA in situ) PMID:31464029
- sema4d: (Adult, RT-PCR) PMID:23466355
- serpinb1: (Pharyngula:Prim-5, RNA in situ); (Segmentation:26+ somites, RNA in situ); 5 more
- serpinb1l1: (Larval:Day 5, RNA in situ) PMID:36772997; (Larval:Day 4, RNA in situ) PMID:36772997
- serpinb1l3: (Hatching:Long-pec, RNA in situ); (Larval:Day 5, RNA in situ); 1 more
- setb: (Larval:Protruding-mouth, RNA in situ)
- sfpq: (Adult, RT-PCR) PMID:17393485
- sfrp1a: (Pharyngula:Prim-15, RNA in situ) PMID:16545988; (Hatching:Long-pec, RNA in situ) PMID:16504595; 2 more
- sfrp1b: (Pharyngula:Prim-5, RNA in situ) PMID:16545988
- sfrp5: (Hatching:Long-pec, RNA in situ) PMID:16504595
- sgk1: (Pharyngula:Prim-15, RNA in situ); (Pharyngula:Prim-25, RNA in situ); 3 more
- sh3gl1a: (Larval:Day 5, RNA in situ)
- shha: (Pharyngula:Prim-5, RNA in situ) PMID:19123126; (Pharyngula:Prim-5, RNA in situ) PMID:18635606; 15 more
- shmt2: (Adult, RT-PCR) PMID:17664250; (Adult, western) PMID:17664250
- shox: (Adult, RT-PCR) PMID:25483930
- si:ch211-197h24.9: (Pharyngula:High-pec, RNA in situ); (Hatching:Long-pec, RNA in situ); 2 more
- si:dkey-239d21.1: (Pharyngula:High-pec, RNA in situ); (Hatching:Long-pec, RNA in situ)
- siah2l: (Larval:Protruding-mouth, RNA in situ) PMID:12915316; (Hatching:Long-pec, RNA in situ) PMID:12915316
- sigmar1: (Larval:Protruding-mouth, RNA in situ) PMID:30165106
- sinhcaf: (Adult, RT-PCR) PMID:35532311
- slc10a2: (Larval:Day 5, RNA in situ)
- slc11a2: (Adult, RT-PCR) PMID:18987288
- slc12a10.2: (Adult, RT-PCR) PMID:23636770
- slc12a3: (Adult, RT-PCR) PMID:23636770
- slc13a3: (Larval:Day 5, RNA in situ) PMID:21873665
- slc15a1b: (Larval:Day 5, RNA in situ); (Adult, RT-PCR) PMID:35853004
- slc15a2: (Adult, RT-PCR) PMID:16317081
- slc16a1b: (Pharyngula:Prim-15, RNA in situ); (Pharyngula:Prim-25, RNA in situ); 5 more
- slc16a2: (Adult, RT-PCR) PMID:21952246
- slc25a17 (solute carrier family 25 member 17): (Hatching:Long-pec, RNA in situ) PMID:31187491; (Pharyngula:Prim-5, RNA in situ) PMID:31187491
- slc25a17l: (Pharyngula:Prim-5, RNA in situ) PMID:31187491; (Hatching:Long-pec, RNA in situ) PMID:31187491
- slc25a3a: (Pharyngula:High-pec, RNA in situ); (Hatching:Long-pec, RNA in situ)
- slc25a3b: (Larval:Protruding-mouth, RNA in situ)
- slc27a2b: (Larval:Day 5, RNA in situ)
- slc2a2: (Larval:Day 4, RNA in situ) PMID:31188030; (Pharyngula:Prim-5, RT-PCR) PMID:19776250
- slc2a3a: (Pharyngula:Prim-25, RNA in situ) PMID:24529979
- slc2a5: (Adult, RT-PCR) PMID:35853004
- slc31a1: (Adult, RT-PCR) PMID:18987288
- slc34a2b: (Larval:Day 5, RNA in situ)
- slc38a9 (solute carrier family 38 member 9): (Larval:Day 5, RNA in situ) PMID:35457018; (Larval:Day 4, RNA in situ) PMID:35457018
- slc39a1: (Adult, RT-PCR) PMID:15683366
- slc39a5: (Larval:Protruding-mouth, RNA in situ) PMID:33081634
- slc40a1: (Adult, RT-PCR) PMID:15902304; (Adult, RT-PCR) PMID:18987288
- slc43a1a: (Pharyngula:High-pec, RNA in situ); (Hatching:Long-pec, RNA in situ)
- slc5a1: (Adult, RT-PCR) PMID:35853004
- slc5a12 (solute carrier family 5 member 12): (Larval:Day 5, RNA in situ) PMID:17255103
- slc5a8l: (Larval:Day 5, RNA in situ) PMID:17255103
- slc6a8: (Hatching:Long-pec, RNA in situ) PMID:17486546
- slc8a4a: (Adult, RT-PCR) PMID:18971388
- smad4a: (Adult, RT-PCR) PMID:27477184
- smarcad1a: (Larval:Protruding-mouth, RNA in situ) PMID:34296799
- smarcad1b: (Larval:Protruding-mouth, RNA in situ) PMID:34296799
- smc1al: (Hatching:Pec-fin, RNA in situ) PMID:19723591; (Hatching:Long-pec, RNA in situ) PMID:19723591
- smc2: (Hatching:Long-pec, RNA in situ) PMID:19723591; (Hatching:Pec-fin, RNA in situ) PMID:19723591
- smc3: (Hatching:Pec-fin, RNA in situ) PMID:19723591; (Hatching:Long-pec, RNA in situ) PMID:19723591
- smc4: (Hatching:Long-pec, RNA in situ) PMID:19723591; (Hatching:Pec-fin, RNA in situ) PMID:19723591
- smim20 (small integral membrane protein 20): (Adult, RT-PCR) PMID:32208925
- smo: (Pharyngula:Prim-5, RNA in situ) PMID:11493557
- smoc2: (Pharyngula:Prim-25, RNA in situ); (Pharyngula:Prim-15, RNA in situ)
- smtnb: (Larval:Protruding-mouth, RNA in situ) PMID:17474123
- smtnl2: (Larval:Day 4, RNA in situ) PMID:33275893; (Larval:Day 6, RNA in situ) PMID:33275893
- smyd3 (SET and MYND domain containing 3): (Adult, RT-PCR) PMID:21887258
- smyd5: (Adult, RT-PCR) PMID:27377701
- snapc4: (Hatching:Long-pec, RNA in situ) PMID:22496837; (Larval:Day 4, RNA in situ) PMID:22496837; 1 more
- snx1a: (Larval:Protruding-mouth, RNA in situ) PMID:22213104
- snx29 (sorting nexin 29): (Larval:Protruding-mouth, RNA in situ) PMID:22213104
- snx3: (Larval:Protruding-mouth, RNA in situ) PMID:22213104
- snx7: (Larval:Protruding-mouth, RNA in situ) PMID:22213104
- socs1a: (Adult, RT-PCR) PMID:21421851
- sox2ot: (Hatching:Long-pec, RNA in situ) PMID:19767420
- sox5: (Adult, RT-PCR) PMID:15981199
- spata2: (Adult, RT-PCR) PMID:17486545; (Larval:Day 5, RNA in situ) PMID:17486545
- spint1a: (Segmentation:26+ somites, RNA in situ); (Pharyngula:Prim-5, RNA in situ); 5 more
- spint1b: (Pharyngula:Prim-5, RNA in situ) PMID:17728346
- spint2: (Larval:Day 4, RNA in situ) PMID:33826923
- sptlc3: (Pharyngula:High-pec, RNA in situ); (Hatching:Long-pec, RNA in situ); 2 more
- spx: (Adult, RT-PCR) PMID:35853004
- srfa: (Adult, RT-PCR) PMID:18415940
- srfb: (Adult, RT-PCR) PMID:18415940
- ssb: (Hatching:Long-pec, RNA in situ); (Larval:Protruding-mouth, RNA in situ)
- ssuh2rs1: (Larval:Day 6, RNA in situ) PMID:27680507; (Larval:Day 5, RNA in situ) PMID:27680507; 2 more
- st14a: (Pharyngula:Prim-5, RNA in situ) PMID:17728346
- stap2b: (Hatching:Long-pec, RNA in situ); (Pharyngula:High-pec, RNA in situ)
- stat6: (Adult, RT-PCR) PMID:19961539
- stc2a: (Adult, RT-PCR) PMID:41573204
- stil: (Adult, RT-PCR) PMID:23166330
- stk11: (Hatching:Long-pec, RNA in situ) PMID:20925120
- stmn1a (stathmin 1a): (Pharyngula:Prim-5, RNA in situ); (Segmentation:26+ somites, RNA in situ); 3 more
- stmn2a (stathmin 2a): (Larval:Protruding-mouth, RNA in situ) PMID:19272335; (Larval:Day 4, RNA in situ) PMID:19272335
- stmn2b: (Larval:Day 4, RNA in situ) PMID:19272335; (Larval:Protruding-mouth, RNA in situ) PMID:19272335
- stox1: (Pharyngula:Prim-25, RNA in situ); (Pharyngula:Prim-15, RNA in situ); 2 more
- stra6l: (Larval:Protruding-mouth, RNA in situ) PMID:29176573
- sult6b1: (Pharyngula:Prim-25, RNA in situ); (Pharyngula:Prim-15, RNA in situ)
- svila: (Pharyngula:Prim-15, RNA in situ); (Pharyngula:Prim-25, RNA in situ)
- tagln: (Larval:Day 4, RNA in situ) PMID:19805048; (Adult, RT-PCR) PMID:35981053; 6 more
- tagln2: (Pharyngula:High-pec, RNA in situ); (Segmentation:26+ somites, RNA in situ); 5 more
- tbl3: (Larval:Protruding-mouth, RNA in situ) PMID:22659140
- tbx20: (Segmentation:14-19 somites, RNA in situ) PMID:12397116
- tbx21: (Adult, RT-PCR) PMID:19961539
- tbx2a: (Pharyngula:Prim-5, RNA in situ) PMID:24130849
- tcf7l2: (Larval:Protruding-mouth, RNA in situ) PMID:26436547; (Larval:Protruding-mouth, RNA in situ) PMID:12204269; 1 more
- tdo2b (tryptophan 2,3-dioxygenase b): (Larval:Day 5, RNA in situ)
- tdrd7b: (Pharyngula:Prim-25, RNA in situ); (Pharyngula:Prim-15, RNA in situ)
- tecrb: (Larval:Protruding-mouth, RNA in situ)
- tent2: (Adult, RT-PCR) PMID:20859253
- tfe3a (transcription factor binding to IGHM enhancer 3a): (Larval:Day 4, RNA in situ) PMID:40577485
- tfe3b: (Hatching:Long-pec, RNA in situ) PMID:21932325
- tgds: (Larval:Day 5, RNA in situ) PMID:41159851
- tgfbr2b (transforming growth factor beta receptor 2b): (Pharyngula:Prim-5, RNA in situ) PMID:27499523
- th (tyrosine hydroxylase): (Larval:Protruding-mouth, immunohistochemistry) PMID:16549779; (Hatching:Long-pec, immunohistochemistry) PMID:16549779
- timm10 (translocase of inner mitochondrial membrane 10 homolog (yeast)): (Pharyngula:Prim-15, RNA in situ); (Segmentation:26+ somites, RNA in situ); 3 more
- tiparp: (Segmentation:20-25 somites, RNA in situ); (Pharyngula:Prim-25, RNA in situ); 5 more
- tiprl: (Pharyngula:Prim-25, RNA in situ) PMID:22841785
- tjp3: (Pharyngula:Prim-15, RNA in situ); (Pharyngula:Prim-25, RNA in situ); 5 more
- tktb (transketolase b): (Larval:Protruding-mouth, RNA in situ); (Hatching:Long-pec, RNA in situ)
- tlx1: (Hatching:Long-pec, RNA in situ) PMID:31678534; (Larval:Protruding-mouth, RNA in situ) PMID:31678534; 2 more
- tm4sf5: (Larval:Protruding-mouth, RNA in situ) PMID:24897542; (Larval:Day 4, RNA in situ) PMID:24897542
- tm7sf2: (Larval:Day 5, RNA in situ)
- tm9sf1 (transmembrane 9 superfamily member 1): (Adult, RT-PCR) PMID:20820770
- tm9sf2: (Adult, RT-PCR) PMID:20820770
- tm9sf3: (Adult, RT-PCR) PMID:20820770
- tm9sf4: (Adult, RT-PCR) PMID:20820770
- tm9sf5: (Adult, RT-PCR) PMID:20820770
- tmem184a: (Larval:Day 5, RNA in situ)
- tmem230a: (Adult, RT-PCR) PMID:28542953
- tmsb1: (Larval:Day 5, RNA in situ)
- tmtops2a: (Adult, expression assay) PMID:26450929
- tmtops2b: (Adult, expression assay) PMID:26450929
- tmtopsa: (Adult, expression assay) PMID:26450929
- tmtopsb: (Adult, expression assay) PMID:26450929
- tnfb: (Adult, RT-PCR) PMID:15759114
- tnfrsf18 (tumor necrosis factor receptor superfamily, member 18): (Adult, RT-PCR) PMID:19598108
- tnfsf18: (Adult, RT-PCR) PMID:19598108
- tomm22: (Larval:Day 5, RNA in situ) PMID:20483998; (Larval:Protruding-mouth, RNA in situ) PMID:20483998; 1 more
- top2a: (Larval:Protruding-mouth, RNA in situ) PMID:19380487
- tor1: (Adult, RT-PCR) PMID:23028827
- tp53 (tumor protein p53): (Larval:Protruding-mouth, RNA in situ) PMID:16322560; (Pharyngula:Prim-25, RNA in situ) PMID:15529176; 2 more
- tppp2 (tubulin polymerization-promoting protein family member 2): (Pharyngula:Prim-5, RNA in situ) PMID:24513284
- trmu: (Hatching:Pec-fin, RNA in situ) PMID:30137487
- trpc6a: (Larval:Protruding-mouth, RNA in situ) PMID:24038627; (Larval:Protruding-mouth, RNA in situ) PMID:18378501; 1 more
- trpm6: (Adult, RT-PCR) PMID:23636770
- trpv6: (Adult, RT-PCR) PMID:15947067
- tubb4ba: (Hatching:Long-pec, RNA in situ); (Pharyngula:High-pec, RNA in situ)
- tulp3: (Adult, RT-PCR) PMID:35397207
- tut4: (Adult, RT-PCR) PMID:20859253
- tut7: (Adult, RT-PCR) PMID:20859253
- twf1b: (Hatching:Long-pec, RNA in situ); (Pharyngula:High-pec, RNA in situ)
- twist1a: (Segmentation:14-19 somites, RNA in situ) PMID:17929053; (Segmentation:14-19 somites, RNA in situ) PMID:17685477
- txnrd3: (Hatching:Long-pec, RNA in situ); (Pharyngula:High-pec, RNA in situ)
- unc45a: (Pharyngula:High-pec, RNA in situ) PMID:18462713
- uqcrb: (Pharyngula:Prim-15, RNA in situ); (Pharyngula:Prim-25, RNA in situ); 2 more
- uqcrc1: (Larval:Protruding-mouth, RNA in situ); (Pharyngula:Prim-25, RNA in situ); 2 more
- uqcrc2b: (Larval:Day 5, RNA in situ)
- urb1: (Larval:Day 4, RNA in situ) PMID:29246861
- utp25: (Larval:Day 4, RNA in situ) PMID:16322560; (Larval:Day 5, RNA in situ) PMID:16322560; 1 more
- utp4: (Hatching:Long-pec, RNA in situ); (Pharyngula:High-pec, RNA in situ)
- valopa: (Adult, expression assay) PMID:26450929
- valopb: (Adult, expression assay) PMID:26450929
- vcp: (Larval:Day 4, RNA in situ) PMID:30165106
- vdrb (vitamin D receptor b): (Pharyngula:Prim-5, RNA in situ); (Pharyngula:High-pec, RNA in situ); 5 more
- vip: (Adult, RT-PCR) PMID:18757498
- vipr1b: (Adult, RT-PCR) PMID:18757498; (Adult, RT-PCR) PMID:15713535
- vipr2 (vasoactive intestinal peptide receptor 2): (Adult, RT-PCR) PMID:18757498
- vps33b: (Larval:Day 4, RNA in situ) PMID:16284120; (Larval:Protruding-mouth, RNA in situ) PMID:16284120; 1 more
- wdr3: (Pharyngula:Prim-25, RNA in situ); (Pharyngula:Prim-15, RNA in situ)
- wdr36: (Adult, RT-PCR) PMID:18469340; (Pharyngula:Prim-5, RNA in situ) PMID:18469340
- wdr46: (Pharyngula:Prim-25, RNA in situ); (Pharyngula:Prim-15, RNA in situ); 2 more
- wdr75: (Hatching:Long-pec, RNA in situ); (Pharyngula:Prim-15, RNA in situ); 2 more
- wfs1a: (Larval:Day 4, RNA in situ) PMID:35325133; (Larval:Days 7-13, RNA in situ) PMID:35325133
- wfs1b: (Larval:Days 7-13, RNA in situ) PMID:35325133
- wnt9a: (Hatching:Pec-fin, RNA in situ) PMID:20566374; (Pharyngula:Prim-25, RNA in situ) PMID:20566374
- wu:fb63c04: (Larval:Day 5, RNA in situ); (Larval:Protruding-mouth, RNA in situ)
- wu:fc23b05 (wu:fc23b05): (Larval:Protruding-mouth, RNA in situ)
- wu:fq33d10: (Larval:Protruding-mouth, RNA in situ); (Larval:Day 5, RNA in situ)
- wwox: (Hatching:Long-pec, RNA in situ) PMID:25649963
- wwtr1: (Larval:Day 4, RNA in situ) PMID:26478012
- xgb (x globin): (Adult, RT-PCR) PMID:27407144
- ywhaba (tyrosine 3-monooxygenase/tryptophan 5-monooxygenase activation protein, beta polypeptide a): (Hatching:Long-pec, RNA in situ) PMID:17127101
- ywhabb: (Hatching:Long-pec, RNA in situ) PMID:17127101
- zanl: (Adult, RT-PCR) PMID:16303057; (Adult, northern) PMID:16303057
- zap70: (Adult, immunohistochemistry) PMID:26083432
- zeb2a: (Larval:Protruding-mouth, RNA in situ) PMID:18351671; (Larval:Day 4, RNA in situ) PMID:18351671; 1 more
- zfp36l1a: (Larval:Protruding-mouth, RNA in situ); (Hatching:Long-pec, RNA in situ); 6 more
- zgc:113054: (Pharyngula:Prim-5, RNA in situ); (Pharyngula:Prim-25, RNA in situ); 3 more
- zgc:158403: (Larval:Day 5, RNA in situ)
- zgc:63569: (Pharyngula:Prim-5, RNA in situ); (Segmentation:26+ somites, RNA in situ); 1 more
- zgc:64106: (Larval:Day 5, RNA in situ); (Segmentation:26+ somites, RNA in situ); 6 more
- zgc:66484: (Larval:Day 5, RNA in situ)
- zmynd11: (Hatching:Long-pec, RNA in situ) PMID:30324105; (Pharyngula:Prim-5, RNA in situ) PMID:30324105; 3 more
- znf365: (Adult, western) PMID:29042450; (Adult, RT-PCR) PMID:29042450
- znf385b: (Segmentation:20-25 somites, RNA in situ); (Pharyngula:Prim-5, RNA in situ); 1 more
- znf76: (Segmentation:14-19 somites, RNA in situ) PMID:30834156

Structure: gut
The alimentary or digestive tract, and associated organs.
Identifier: ZFA:0000112
Synonyms: alimentary canal; enteric tract; gut tube
Parent terms: is a anatomical entity; is a anatomical group; part of digestive system
Child terms with annotated genes: proctodeum (49); esophagus (45); enteric nervous system (27); stomodeum (16); enteric musculature (6); intestine (1537); gut epithelium (100); presumptive swim bladder (7); cloaca (159); gut endothelial cell (3); gut absorptive cell (3)
